# BRCA2-MAGE-D1 complex

Organism: Macaca mulatta
Source: Gene Ontology annotations
Aspect: cellular component
Evidence codes: IEA electronic annotation; ISS sequence or structural similarity

A heterodimeric protein complex formed of BRCA2 and MAGE-D1; may mediate the synergistic activities of the two proteins in regulating cell growth.

Genes annotated directly (2):
- KIR2DS4 (killer cell immunoglobulin like receptor, two Ig domains and short cytoplasmic tail 4): part of, ISS
- BRCA2 (BRCA2 DNA repair associated): part of, IEA

Identifier: GO:0033593
Parent terms: is a intracellular protein-containing complex
